Organism: Danio rerio
Source: FishEnrichr library KEGG 2019
Set type: genes taking part in a curated pathway

Genes (37):
- acat1 (acetyl-CoA acetyltransferase 1)
- acat2 (acetyl-CoA acetyltransferase 2)
- aco1 (aconitase 1, soluble)
- aco2 (aconitase 2, mitochondrial)
- acss1 (acyl-CoA synthetase short chain family member 1)
- acss2 (acyl-CoA synthetase short chain family member 2)
- acss2l (acyl-CoA synthetase short chain family member 2 like)
- afmid (arylformamidase)
- agxta (alanine--glyoxylate aminotransferase a)
- agxtb (alanine--glyoxylate aminotransferase b)
- amt (aminomethyltransferase)
- cat (catalase)
- cs (citrate synthase)
- dldh (dihydrolipoamide dehydrogenase)
- gcsha (glycine cleavage system protein H (aminomethyl carrier), a)
- gcshb (glycine cleavage system protein H (aminomethyl carrier), b)
- gldc (glycine decarboxylase)
- glula (glutamate-ammonia ligase (glutamine synthase) a)
- glulb (glutamate-ammonia ligase (glutamine synthase) b)
- glulc (glutamate-ammonia ligase (glutamine synthase) c)
- glyctk (glycerate kinase)
- grhpra (glyoxylate and hydroxypyruvate reductase a)
- grhprb (glyoxylate and hydroxypyruvate reductase b)
- hao1 (hydroxyacid oxidase 1)
- hao2 (hydroxyacid oxidase 2 (long chain))
- hoga1 (4-hydroxy-2-oxoglutarate aldolase 1)
- hyi (hydroxypyruvate isomerase)
- mcee (methylmalonyl CoA epimerase)
- mdh1aa (malate dehydrogenase 1Aa, NAD (soluble))
- mdh1ab (malate dehydrogenase 1Ab, NAD (soluble))
- mdh2 (malate dehydrogenase 2, NAD (mitochondrial))
- mmut (methylmalonyl CoA mutase)
- pcca (propionyl-CoA carboxylase subunit alpha)
- pccb (propionyl-CoA carboxylase subunit beta)
- pgp (phosphoglycolate phosphatase)
- shmt1 (serine hydroxymethyltransferase 1 (soluble))
- shmt2 (serine hydroxymethyltransferase 2 (mitochondrial))

Gene set: Glyoxylate and dicarboxylate metabolism
